DGIdb Drug Targets 2026
Organism: Homo sapiens
Source: Harmonizome
Sets of proteins targeted by drugs by data aggregation

## FIPRONIL
A racemate comprising equimolar amounts of (R)- and (S)-fipronil. (Chemical Entities of Biological Interest Ontology, CHEBI_5063)
Genes: NFE2L2, AR

## PIRINIXIC ACID
An aryl sulfide that has formula C14H14ClN3O2S. (Chemical Entities of Biological Interest Ontology, CHEBI_32509)
Genes: PPARA, HPGD, ALDH1A1, CYP2D6, CYP3A4

## DALCETRAPIB
Genes: ADCY9, CETP

## VACTOSERTIB
Genes: ACVR1B, TGFBR1, TGFB1

## EPROSARTAN
Genes: AGTR1

## COUMAPHOS
An organothiophosphate insecticide that has formula C14H16ClO5PS. (Chemical Entities of Biological Interest Ontology, CHEBI_3903)
Genes: CYP3A4, AR

## GARTISERTIB
Genes: ATR

## PROXIBARBAL
Genes: AOC1, MAOA

## EXALAMIDE
Genes: AR

## RAMATERCEPT
Genes: ACVR2B, MSTN

## LINAPRAZAN
Genes: ATP4A

## IROFULVEN
Genes: BRCA1, MAPK1, NFE2L2

## TOLUIC ACID
Genes: AR

## MITIGLINIDE
Genes: KCNJ10, ABCC8, KCNJ11

## CALYCOSIN
Genes: BRCA1, POLB, ATAD5

## URIC ACID
An oxopurine that is the final oxidation product of purine metabolism. (Chemical Entities of Biological Interest Ontology, CHEBI_27226)
Genes: BRINP3, PADI4, VEGFC

## DEXVERAPAMIL
Genes: ABCC1

## ESTRADIOL DIPROPIONATE
A steroid ester that has formula C24H32O4. (Chemical Entities of Biological Interest Ontology, CHEBI_31560)
Genes: FGF2, AR

## VIPADENANT
Genes: ADORA2A, ADORA2B, ADORA1, ADORA3

## NORGESTIMATE
Genes: PGR, TRPC3, TRPC6, ESR1, AR

## PYRAZINOIC ACID
Genes: BAZ2B, KDM4A, EHMT2

## ALBIGLUTIDE
Genes: ARRB1, GLP1R

## POLMACOXIB
Genes: CA1, CA2, PTGS2, PTGER2

## CANTHARIDIC_ACID
Genes: MTOR, CBX1, ATXN2, ATAD5

## PRUXELUTAMIDE
Genes: AR

## CEFAMANDOLE
Genes: ABCC3, ABCC4, ABCC2

## CSC
Genes: AHR, KCNH2

## LECITHIN
Genes: ADGRB1

## TONAPOFYLLINE
Genes: ADORA1, ADORA2B, ADORA3, ADORA2A

## MOLIBRESIB
Genes: DNER, BRD3, BRDT, BRD2, BRD4

